Compound: PD082662
Species: Homo sapiens
Database: Probes & Drugs

Targets (4):
- ERBB2 (erb-b2 receptor tyrosine kinase 2): biochemical pActivity 5.29
- KDR (kinase insert domain receptor): biochemical pActivity 6.82
- CDK1 (cyclin dependent kinase 1): biochemical pActivity 9.15
- RET (ret proto-oncogene): biochemical pActivity 6.96
